# PMC10358203-CAM4-12-14851-s002.xlsx-Down GO2Protein-Gene Name

Organism: Homo sapiens
Source: Enrichr library Rummagene signatures
Set type: gene sets mined from supplementary tables of open-access papers
Resource: https://rummagene.com/

Labelled down (860):
A1CF, AASS, ABAT, ABCC2, ABCC6, ABHD10, ACAA1, ACAA2, ACAD10, ACAD11, ACAD8, ACAD9, ACADL, ACADM, ACADS, ACADSB, ACAT1, ACAT2, ACE, ACE2, ACMSD, ACO1, ACO2, ACOT1, ACOT11,
ACOT13, ACOT2, ACOT4, ACOT7, ACOX1, ACOX2, ACP6, ACSF2, ACSL1, ACSM2A, ACSM2B, ACSM3, ACSS1, ACSS3, ACTA2, ACTN4, ACY1, ACY3, ADARB1, ADCY5, ADD1, ADD3, ADH1A, ADH1B, ADH1C,
ADH5, ADHFE1, ADSS1, AEBP1, AFG3L2, AFMID, AGMAT, AGPAT3, AGXT, AGXT2, AHCY, AHSG, AIFM1, AIPL1, AK2, AK3, AK4, AK4P3, AKR1A1, AKR7A2, AKR7A3, AKR7L, ALAD, ALDH1B1, ALDH1L1,
ALDH2, ALDH4A1, ALDH5A1, ALDH6A1, ALDH7A1, ALDH8A1, ALDH9A1, ALDOB, ALPL, AMBP, AMN, AMT, ANG, ANK2, ANKS4B, ANPEP, ANXA6, AOC1, AOC3, AOX1, APCS, APOA1, APOA2, APOA4, APOB,
APOC1, APOC3, APOD, APOE, APOH, APOO, ARG2, ARPC1A, ASL, ASPA, ASPDH, ASS1, ATP12A, ATP1A1, ATP1A2, ATP1B1, ATP5F1A, ATP5F1B, ATP5F1C, ATP5F1D, ATP5IF1, ATP5ME, ATP5MF, ATP5MG, ATP5MGL,
ATP5MJ, ATP5MK, ATP5PB, ATP5PD, ATP5PF, ATP5PO, ATP6V0A1, ATP6V0A4, ATP6V0D1, ATP6V1A, ATP6V1B1, ATP6V1B2, ATP6V1C1, ATP6V1C2, ATP6V1D, ATP6V1E1, ATP6V1F, ATP6V1G1, ATP6V1G2, ATP6V1H, AUH, AZGP1, BAIAP2, BANK1, BBOX1,
BCAM, BCKDHA, BCKDHB, BCL3, BDH1, BDH2, BGN, BHMT2, BPHL, BSND, BST1, C2CD2L, C5, C6, C7, C8A, C8G, C9, CA2, CACNA2D1, CADM1, CADM4, CALB1, CALD1, CALML3,
CAMK2G, CASQ2, CASR, CASTOR1, CAT, CAVIN3, CBR3, CBR4, CCDC40, CCN2, CD34, CD46, CD55, CD5L, CDH1, CDH13, CDH16, CDH5, CDHR2, CDHR5, CES2, CFD, CFH, CFHR1, CFHR2,
CHCHD3, CHCHD4, CHCHD6, CHDH, CHP1, CISD3, CLEC3B, CLPTM1, CLTRN, CLYBL, CMBL, CMTM4, CNN1, COA4, COA6, COL14A1, COL15A1, COL18A1, COL1A1, COL1A2, COL2A1, COL3A1, COL4A1, COL4A2, COL6A1,
COL6A2, COL6A3, COMTD1, COQ6, COQ7, COQ8A, COTL1, COX20, COX4I1, COX5A, COX5B, COX6B1, COX6C, COX7A1, COX7A2, COX7A2L, COX7A2P2, COX7C, COXFA4, CPB2, CPQ, CPT1A, CPT2, CRAT, CRYL1,
CRYM, CRYZ, CSRP1, CST3, CTBS, CUBN, CYB5A, CYB5R1, CYBRD1, CYC1, CYP17A1, CYP4A11, CYP4A22, CYP4F3, CYSTM1, D2HGDH, DAB2, DAO, DARS2, DBT, DCN, DCXR, DDAH1, DDC, DDT,
DDTL, DDX3Y, DECR1, DES, DGLUCY, DHODH, DHRS4, DHRS4L1, DHRS4L2, DHTKD1, DLAT, DLST, DMAC2L, DMGDH, DMTN, DNAJC11, DPEP1, DPP4, DPT, DPYS, DUSP9, DYSF, EARS2, ECH1, ECHDC1,
ECHDC2, ECHDC3, ECHS1, ECI1, ECI2, EHD1, EHD3, EHD4, EHHADH, EMCN, EMILIN1, ENPEP, ENPP6, ENTPD5, EPB41L3, EPCAM, EPHX1, EPHX2, ESPN, ESRRA, ETFA, ETFB, ETFDH, F11, F9,
FABP1, FABP3, FABP4, FAH, FAHD1, FAM151A, FAM162A, FARS2, FASTKD5, FBLN1, FBLN5, FBP1, FDX1, FECH, FGGY, FH, FHIT, FHL3, FLNA, FMO1, FMO4, FMO5, FN1, FN3K, FOLR1,
FOXRED1, FTCD, FUNDC2, FUOM, FXYD2, GALK2, GALM, GATM, GCDH, GCHFR, GCSH, GDA, GFM1, GGACT, GGH, GGT1, GGT2P, GGT3P, GGT5, GGTLC1, GGTLC2, GGTLC3, GIPC2, GLDC, GLRX,
GLS, GLTP, GLUD1, GLUD2, GLYAT, GLYCTK, GM2A, GNA11, GNG12, GNPDA1, GOT2, GPD1, GPRC5C, GPT, GPX3, GRHPR, GRPEL1, GSTA1, GSTA2, GSTA3, GSTA5, GSTM3, GSTZ1, HABP4, HADH,
HADHA, HAGH, HAO2, HDHD3, HDHD5, HGD, HIBCH, HINT2, HMGCL, HMGCS2, HNMT, HOGA1, HPD, HPGD, HPX, HRG, HSD11B2, HSD17B10, HSD17B14, HSD17B8, HSDL2, HSPA12A, HSPA2, HSPA9, HSPB6,
HSPD1, HSPE1, HSPG2, IBA57, IDH1, IDH2, IDNK, IGF2, IGSF8, IMMT, IQGAP2, IRAG1, ISCA2, ISOC1, ITGA1, ITIH4, IVD, IYD, KAT7, KCNJ15, KGD4, KHK, KMO, KNG1, KYAT3,
KYNU, L1CAM, L2HGDH, L3HYPDH, LAD1, LAMA5, LAMB2, LAP3, LDHB, LDHD, LETM1, LRP2, LRPPRC, LTBP1, LTBP2, LTBP4, LUM, LYPLAL1, LYZ, MACROD1, MAIP1, MAOA, MAOB, MAPT, MARS2,
MCCC1, MCCC2, MCEE, MCUR1, ME3, MECOM, MFAP4, MFAP5, MFGE8, MGAM, MGP, MGST1, MICOS10, MIOX, MIX23, MMAA, MMAB, MME, MMUT, MOCS1, MPST, MRPL17, MRPL57, MRPS2, MSRA,
MT-ATP8, MT-CO2, MT-ND1, MT-ND2, MT-ND3, MT-ND5, MT-ND6, MT1X, MT2A, MTARC1, MTARC2, MTCH2, MTERF1, MTHFS, MTRES1, MTSS1, MTTP, MTX1, MYH10, MYH11, MYL9, MYLK, MYO7A, MYO7B, NADK2,
NAGLU, NAPRT, NAPSA, NAT8, NAT8B, NCALD, NDUFA10, NDUFA11, NDUFA12, NDUFA13, NDUFA2, NDUFA5, NDUFA6, NDUFA7, NDUFA8, NDUFA9, NDUFAB1, NDUFAF8, NDUFB1, NDUFB10, NDUFB11, NDUFB2, NDUFB3, NDUFB4, NDUFB5,
NDUFB6, NDUFB7, NDUFB8, NDUFB9, NDUFS1, NDUFS2, NDUFS3, NDUFS4, NDUFS5, NDUFS6, NDUFS7, NDUFS8, NDUFV1, NDUFV2, NDUFV3, NES, NHERF1, NHERF2, NID1, NIPSNAP1, NIT1, NPC2, NPHS2, NQO1, NQO2,
NRGN, NUDT6, OAT, OGDH, OGDHL, OGN, OLFML1, OLFML3, OPA3, ORMDL1, ORMDL3, OXCT1, OXNAD1, OXSM, PAH, PALM, PALM3, PATJ, PBLD, PC, PCCA, PCCB, PCK1, PCK2, PCOLCE,
PCYOX1, PCYT2, PDE1A, PDGFRB, PDHA1, PDHB, PDHX, PDK2, PDK3, PDLIM2, PDLIM7, PDSS2, PDZD2, PDZK1, PDZK1IP1, PDZK1P1, PEBP1, PEBP4, PECAM1, PEPD, PET100, PFKL, PGM5, PGPEP1, PHGDH,
PHYH, PHYHD1, PIP5K1A, PIPOX, PKLR, PLAT, PLCG2, PLCL1, PLEKHA1, PLG, PLS3, PLVAP, PODXL, PPA2, PPIF, PPM1K, PPP1R14A, PRDX3, PRELP, PRKG1, PRODH2, PROM2, PRPSAP1, PRXL2A, PSAT1,
PSMB5, PSMB7, PTER, PTGDS, PTGR1, PTGR3, PXMP2, PYURF, QDPR, QPRT, RABGEF1, RAP1GAP, RARS2, RASA4, RASA4B, RASIP1, RBP4, RDX, REEP6, RENBP, REXO2, RGN, RHOF, RIDA, RMND1,
RNASE1, RNASE2, RNASE3, RNASE6, ROR1, RPE, RPEL1, RRAS, RRAS2, SAA4, SARDH, SAT2, SBSPON, SCNN1G, SCO1, SCO2, SCPEP1, SDC1, SDHA, SDHAF1, SDHB, SDHC, SDR39U1, SELENBP1, SELENOO,
SERPINA5, SERPINC1, SERPIND1, SERPINF1, SERPINF2, SFRP1, SFXN1, SFXN2, SFXN5, SGCE, SH3GL2, SHMT1, SHMT2, SIGIRR, SIRT3, SLC12A1, SLC12A3, SLC13A2, SLC13A3, SLC16A7, SLC17A3, SLC1A5, SLC22A12, SLC22A2, SLC22A5,
SLC22A6, SLC22A8, SLC23A1, SLC25A1, SLC25A10, SLC25A13, SLC25A20, SLC25A3, SLC25A4, SLC25A42, SLC25A5, SLC27A2, SLC2A2, SLC2A5, SLC2A9, SLC33A1, SLC34A3, SLC36A2, SLC37A4, SLC39A5, SLC3A1, SLC3A2, SLC43A2, SLC44A2, SLC47A1,
SLC47A2, SLC4A4, SLC51B, SLC5A1, SLC5A10, SLC5A11, SLC5A12, SLC5A2, SLC5A3, SLC5A8, SLC5A9, SLC6A19, SLC6A6, SLCO2A1, SLCO4C1, SLPI, SMIM24, SMPDL3A, SMTN, SNCG, SOD1, SOD3, SORD, SPRYD4, SPTBN2,
STX11, SUCLA2, SUCLG1, SUCLG2, SUGCT, SULT1C2, SUOX, SUSD2, SYNM, SYNPO, SYNPO2, TBC1D10A, TET1, TFAM, TGFBR3, THSD7A, THY1, TIMM13, TIMM21, TIMM8A, TIMM8B, TIMM9, TINAG, TINAGL1, TKFC,
TMEM120A, TMEM126A, TMEM160, TMLHE, TNS1, TNS2, TNXA, TNXB, TOMM5, TPD52, TSPAN9, TST, TTC38, TTR, TUB, TUBA4A, TUFM, TXN2, TXNRD2, UAP1L1, UGT1A10, UGT1A6, UGT1A7, UGT1A8, UGT1A9,
UGT2A3, UGT2B10, UGT2B11, UGT2B15, UGT2B17, UGT2B28, UGT2B4, UGT2B7, UMOD, UPB1, UQCR10, UQCR11, UQCRB, UQCRC1, UQCRC2, UQCRFS1, UQCRFS1P1, UQCRH, UQCRHL, UQCRQ, USPL1, VARS2, VAT1L, VDAC2, VIL1,
VNN1, VTN, VWA1, VWA8, VWF, WDR73, WFDC2, WNT16, XPNPEP2, XYLB

Study: PMC10358203
